Organism: Homo sapiens
Source: Enrichr library Rummagene signatures
Set type: gene sets mined from supplementary tables of open-access papers
Resource: https://rummagene.com/

Labelled down (122):
ABCA12 ABI3BP ACACB ACVRL1 ADAMTS2 AGTR2 ALOX5AP AMIGO3 ANXA13 AQP5 AR AREG ASB11 BRDT BRICD5 CALD1 CAPS2 CBFA2T3 CBX7 CCDC170 CD79B CD8A CDHR2 CHRNA10 CHRNA3
CLMP CNMD CPED1 CRP CRYGS CSF1R CXCL12 DDX4 DLX1 DMRT3 DSCAML1 ELN ENDOD1 ESR2 FGF20 FGF5 G0S2 GABRA5 GABRE GPR156 HEBP2 HTR1A HYDIN IL17RE ISM1
KIF19 LAD1 LAMTOR1 LCAT LECT2 LIPI LMOD1 LRRC56 LUZP2 MAB21L2 MFAP3L MGAT4C MMP9 MOV10L1 MTERF2 MYF5 MYL1 MYO1H MYOCD MYOM2 NCF4 NEUROD1 NHLH1 NODAL NTN1
OLFM4 OPN3 OPN5 OSTN P2RX1 PAPPA2 PCP4 PI16 PLB1 POU4F3 PPP1R17 PRR16 PRRX2 PTPN22 RAMP2 RGS8 RHBDL3 RIPPLY3 ROS1 RSAD2 SACK1F SATB2 SBK1 SERPINA10 SERPINB10
SERPINB2 SHOC1 SIM1 SIX6 SLA2 SLC25A48 SLC30A10 SLC46A3 SLC5A11 SLC5A8 SNAI1 SSPN STEAP4 TAT TMEM45A TNFSF11 TNNI2 TRPC7 UTS2R VIL1 WDR17 ZBTB7C

Gene set: PMC5728719-elife-28415-fig2-data1.xlsx-11 Front V 13 Trailer DE Dn txt-Name
Study: PMC5728719
